Disease: renal carcinoma
Species: Mus musculus
Database: Alliance of Genome Resources disease annotations
Description: A kidney cancer that derives from the lining of the proximal convoluted tubule (the very small tubes in the kidney that filter the blood and remove waste products).
Identifier: DOID:4451
Synonyms: carcinoma of kidney; kidney carcinoma
Parent terms: is a kidney cancer; is a carcinoma
Child terms with annotated genes: renal cell carcinoma (240)
Evidence codes: IEA electronic annotation

Associated genes (8):
- Fosl2 (fos-like antigen 2): marker via orthology, IEA based on Fosl2 (Rno)
- Cdk9 (cyclin dependent kinase 9): implicated via orthology, IEA based on SGV1 (Sce)
- Letmd1 (LETM1 domain containing 1): marker via orthology, IEA based on LETMD1 (Hsa)
- Jun (Jun proto-oncogene, AP-1 transcription factor subunit): marker via orthology, IEA based on Jun (Rno)
- Mcph1 (microcephaly, primary autosomal recessive 1): marker via orthology, IEA based on MCPH1 (Hsa)
- Fosl1 (fos-like antigen 1): marker via orthology, IEA based on Fosl1 (Rno)
- Jund (jun D proto-oncogene, AP-1 transcription factor subunit): marker via orthology, IEA based on Jund (Rno)
- Junb (jun B proto-oncogene, AP-1 transcription factor subunit): marker via orthology, IEA based on Junb (Rno)

Further genes annotated to more specific terms (239):
Abcb1a, Abcb1b, Abcg2, Abcg3, Ackr3, Adgrb1, Afp, Ager, Agtr1a, Agtr1b, Agtr2, Akt1, Akt3, Alox12, Amacr, Ang, Ang2, Ang3, Ang4, Ang5, Ang6, Angpt1, Anxa1, Anxa2, Apc,
Arnt, Atp5mc2, Atp5pb, Atp5po, Aurka, Bad, Bak1, Bax, Bcl2, Bcl2l1, Bik, Birc2, Birc3, Birc5, Bmp4, Bmp6, Bmp7, Bsg, Btg2, C4a, C4b, Ca9, Cad, Casp3, Cav1,
Ccnb1, Ccnd1, Ccnd3, Ccne1, Cd44, Cd46, Cdc14b, Cdh1, Cdk2, Cdk4, Cdkn1b, Cdkn2a, Cdkn2b, Comt, Crp, Csf1r, Ctla4, Ctnna1, Ctnnb1, Cxcl12, Cxcr1, Cxcr4, Cyp1a1, Ddr1, Dll4,
Egfr, Egln1, Egln2, Egln3, Eng, Ep300, Epas1, Erbb2, Erbb4, F2, Fas, Fgf2, Fgfr1, Fhit, Flcn, Flt1, Fn1, Frs2, Fto, Gata1, Gata2, Ghrh, Gsr, Gstm1, Gstm2,
Gstm3, Gstm6, Gstp1, Gstp2, Gstp3, Gstt1, H2-Eb1, H2-Eb2, Havcr1, Havcr2, Hif1a, Hnf1a, Hnf1b, Hoxb13, Igf1r, Igfbp3, Igfbp7, Il1rn, Il2, Il4ra, Insr, Iscu, Jup, Kank1, Kat8,
Kcnh1, Kdm4c, Kdm6a, Kdm6b, Kit, Klk6, Kras, Lep, Lnpep, Ltf, Manf, Map2k1, Map3k8, Mapk1, Met, Mgp, Mir210, Mir31, Mlh1, Mmp12, Mmp1a, Mmp1b, Mmp2, Mmp3, Mmp9,
Mok, Msh2, Mthfr, Mtor, Muc1, Myc, Nf2, Nme1, Nnmt, Nr3c1, Nrp1, Ogg1, Pak1, Pak4, Pak6, Pbrm1, Pcna, Pdcd1, Pdgfb, Pdgfra, Pdgfrb, Pdpn, Pfas, Pgf, Pik3r1,
Plau, Pld2, Pmepa1, Pml, Ppat, Ppbp, Prcc, Psmb9, Pten, Ptgs1, Ptgs2, Rassf1, Rb1, Rela, Rnf139, Setd2, Sfrp1, Skp2, Slc49a4, Smad2, Smad4, Smarcb1, Smarcc1, Sparc, Spink1,
Srsf1, Srsf2, Srsf4, Srsf5, Srsf6, Srsf7, St14, Stat3, Tert, Tfe3, Tfrc, Tgfb1, Thra, Thrb, Timd2, Timd5, Timd6, Timp1, Timp2, Timp3, Timp4, Tlr9, Tnf, Tnfrsf10b, Tnfrsf1a,
Tnfrsf1b, Trp53, Trp73, Tsc2, Txnip, Tymp, Vegfa, Vegfc, Vhl, Vwf, Wif1, Wnt11, Xiap, Xrcc1
